Cell type: Macrophages, Eye
Species: Homo sapiens
Database: singleCellBase
Papers: Molecular taxonomy of Human ocular outflow tissues defined by single-cell transcriptomics
Tissue: Eye

Markers, PMID 32439707 (3):
- C10B
- MAR1
- MARCO (macrophage receptor with collagenous structure)
